Signature: EmbryonicStemCell_Soh07_27genes_B
Species: Homo sapiens
Database: GeneSigDB
Description: Supplementary Table 7. List of growth factor (GF) and receptor (GFR) interaction pairs. Selection criteria were 1) GF median signal intensity in MEF >10. Expression levels in human fibroblasts are also shown here for comparison; 2) GFR median signal intensity in ESC >50; 3) GFRs with expression changes of ESC/EB >1.2. The list is arranged in descending order of ESC/EB; Human growth factor receptors
Tissue: Embryonic Stem Cell
Study organism: Human
Platform: Illumina HumanWG 6 V2
Source paper: PMID 17823238, TableS7b1

Genes (10):
BMPR1A, NOTCH1, FGFR4, FZD9, FZD5, ERBB3, ERBB2, ACVR2B, PTPRZ1, FLT4
